# GO0048704 embryonic skeletal system morphogenesis

Organism: Mus musculus
Source: miEAA, miRWalk GO mature

microRNAs (26):
mmu-let-7b-5p, mmu-let-7c-5p, mmu-miR-106b-5p, mmu-miR-10b-5p, mmu-miR-141-3p, mmu-miR-149-5p, mmu-miR-17-5p, mmu-miR-181a-5p, mmu-miR-196a-5p, mmu-miR-200a-3p, mmu-miR-200b-3p, mmu-miR-200c-3p, mmu-miR-204-5p, mmu-miR-20a-5p, mmu-miR-223-3p, mmu-miR-24-3p, mmu-miR-26a-5p, mmu-miR-27b-3p, mmu-miR-30e-5p, mmu-miR-324-3p, mmu-miR-340-5p, mmu-miR-3960, mmu-miR-429-3p, mmu-miR-758-3p, mmu-miR-7b-5p,
mmu-miR-9-5p
